PMC9712660-41598 2022 24985 MOESM1 ESM.xlsx-A549 Top 5-Esomeprazole UP
Homo sapiens, Enrichr library Rummagene signatures

Study: PMC9712660
Set type: gene sets mined from supplementary tables of open-access papers
Resource: https://rummagene.com/

Labelled up (563):
ABCB1, ABCC1, ABI1, ABLIM1, ABR, ACSL6, ACTR10, ACYP2, ADSS2, AGA, AGL, AKAP12, AKIRIN1, AKR1C1, AKR1C2, AKR1C3, AKR1C4, ALCAM, AMPD3, ANKRD2, ANXA3, AOC2, APH1B, APPL2, ARC,
ARF4, ARHGEF1, ARPC1B, ASAP1, ASCC1, ASIC3, ASPSCR1, ASXL1, ATF5, ATG13, ATG5, ATP1B3, B4GALT2, B9D2, BAK1, BBLN, BCL10, BCL2L1, BIK, BLTP2, BMAL2, BRF1, BRINP2, BSDC1, BTBD1,
BUD31, BZW2, C1QL1, CA2, CAAP1, CAB39, CALR, CAPRIN2, CARD10, CARHSP1, CARS1, CASP8, CAV1, CAV2, CBFB, CCDC134, CCDC68, CCDC88C, CCNE2, CCNT1, CCT4, CCT6B, CD320, CD72, CD74,
CDC42, CDC42EP2, CDK20, CDKN1C, CELSR3, CERS2, CFAP20, CFLAR, CHAD, CHGA, CHGB, CHKA, CHMP2B, CHP2, CKLF, CLCN4, CLIP4, CNIH3, CNIH4, CNOT4, CNTNAP1, COG5, COL17A1, COL9A3, COPB1,
COQ10B, CR2, CRELD1, CRELD2, CRLF3, CSNK1D, CSNK1G2, CSTA, CSTPP1, CTNNAL1, CXXC4, DACH1, DAP3, DBP, DCAF11, DCLRE1A, DDA1, DDHD2, DDOST, DENND6B, DHX40, DLST, DMAC2L, DNAJC2, DNALI1,
DNM2, DOLK, DPH2, DRAP1, DSG3, DTL, DUSP5, DUSP6, DUSP7, DUSP8, DYRK1B, DYRK4, E2F5, E2F8, ECE1, EEIG1, EHMT1, ELAPOR1, ELAVL3, ELAVL4, ELF1, ELL, EMC6, EML2, EMP1,
ENPP2, ENSA, EPAS1, EPCAM, ERF, ERP29, ERP44, ETV4, EXOSC5, EXTL3, F2RL1, F3, FABP4, FAIM2, FAM110D, FAM163A, FAM32A, FAM3C, FAM53C, FCGRT, FGF9, FGFBP1, FGFR1, FHL3, FJX1,
FLNB, FPGS, FRMD4B, FSTL3, FXR1, FZR1, GABARAPL2, GAL3ST1, GAP43, GARRE1, GAS2L1, GATA4, GCLM, GCNT1, GFOD1, GFRA2, GIT1, GLB1, GLTP, GNL2, GOLGA2, GPBP1L1, GPN2, GPR107, GPR135,
GPRC5C, GRB2, GSN, GYG1, HBEGF, HDAC1, HLA-DOB, HLA-DRA, HLA-DRB1, HLA-DRB3, HLA-DRB4, HLA-DRB5, HMOX2, HOMER2, HOXA10, HOXD10, HP, HPR, HR, HRK, HSBP1, HSF1, HSPA1L, HSPA5, HSPH1,
ICA1, ID1, IER2, IFI27, IFI27L1, IFI27L2, IFT22, IGFBP6, IKBKE, IL27RA, INSL3, IRF9, ISCA1, ITGA10, ITGA3, ITGA6, ITGB4, JUNB, KBTBD4, KCNN4, KCNQ1, KIDINS220, KIF1A, KLC2, KLF9,
KRT14, KRT5, KRT6A, KRT6B, KRT6C, KXD1, LAMA3, LAMA5, LAMC1, LAMC2, LAMTOR5, LBH, LDB3, LGR5, LHPP, LIPE, LLGL2, LMO1, LONRF3, LPCAT4, LPL, LRFN3, LRP4, LRRC20, LRRC8D,
LSM7, LYVE1, MAGOH, MAN1B1, MAP1B, MAPK11, MAPT, MARCHF5, MBNL2, MBOAT2, MCL1, MDH1, MEAF6, MED27, MEF2D, MICAL3, MISP, MKNK2, MKS1, MMD, MMRN1, MOBP, MOG, MRPL17, MRPL18,
MRPL34, MRPL35, MRPS22, MSL3, MT1X, MT2A, MTERF3, MTSS1, MUL1, MVB12B, MYCBP, MYO1E, MYO5C, NAALADL1, NACAD, NANS, NAP1L4, NAT10, NCAPH, NDST1, NDUFA8, NDUFS3, NECAP2, NEDD9, NEIL1,
NIPA2, NIPAL3, NKX2-2, NOC3L, NOL3, NOP2, NR1D2, NR1H2, NRG1, NSL1, NUBP1, NUP188, NUP37, NUP98, ORAI2, OSMR, OXSM, OXTR, PACRG, PARP12, PARP2, PARP4, PCBP3, PCCB, PCNX2,
PCSK1N, PCSK6, PDCD4, PDE8B, PDE9A, PDHB, PDIA3, PDSS2, PDZD8, PER2, PER3, PFDN2, PIERCE1, PIGB, PIGO, PIGR, PIGT, PIP5K1A, PKIA, PKN1, PKP3, PLA2G4C, PLAGL2, PLEK2, PLEKHJ1,
PLEKHM2, PLLP, PLPP2, PMEPA1, PNO1, PNPO, PODXL2, PPM1A, PPP1CB, PPP1R2, PPP1R2B, PPP1R2P1, PPP1R8, PPP2R5B, PPP5C, PPP6R1, PPT1, PRDM10, PRMT3, PRNP, PROX1, PSMD5, PTPA, PTPRB, PTPRH,
PTPRN2, PUM3, PUS7, PXN, PYGO1, PYROXD1, QSOX1, R3HDM2, RAB21, RAB5A, RAB8B, RABGAP1, RABGGTA, RALGDS, RALGPS1, RANBP6, RAP1B, RAP1BL, RARA, RASSF2, RBM38, RBP1, RETREG1, RFK, RFX5,
RHBDD3, RHOBTB2, RIBC2, RLF, RNF14, RNFT2, RNGTT, RRAD, RRAS2, RTN2, SAFB, SBF1, SCARA3, SCG3, SEC14L1, SEL1L3, SELENOF, SERBP1, SERPINB1, SERPINB5, SERPINB8, SERPINE1, SFMBT1, SFN, SFPQ,
SFXN1, SH2B2, SH3GLB2, SLC12A2, SLC17A5, SLC1A4, SLC29A2, SLC35C1, SLC35G2, SLC39A14, SLIT3, SMARCE1, SMNDC1, SMURF1, SMURF2, SNRPG, SNRPGP15, SNW1, SNX6, SREK1, SSNA1, ST3GAL5, ST6GALNAC4, ST8SIA5, STK39,
STMN2, SUPV3L1, SWAP70, SYNJ2, SYT1, SYT11, SZRD1, TACC1, TAF1, TAF1L, TBC1D22A, TBC1D5, TCF3, TCFL5, TCTN1, TCTN3, TGFBR2, TIGAR, TIMM17A, TMC5, TMEM183A, TMEM183BP, TMEM41B, TMEM59L, TMEM94,
TMEM9B, TNFRSF10A, TNFRSF10B, TNFRSF10C, TNFRSF10D, TNFRSF12A, TNKS, TNPO2, TNS4, TOM1L2, TOR3A, TOR4A, TP63, TPM4, TPPP3, TRABD, TRAPPC14, TRIM2, TRIM68, TRIM8, TRIM9, TRIP4, TRIT1, TRPM4, TSC22D2,
TSG101, TSPAN1, TSSC4, TTC12, TUBB2B, TXNIP, UBE2G1, UBL5, UBTD1, UGT8, UNC93A, UPF1, URM1, USP20, VAPA, VARS1, VEZF1, VGLL4, VPS35, VRK3, WASHC3, WDR41, WDR55, WDR82, WFDC2,
WWP2, XAB2, YAF2, YJU2B, ZBBX, ZBTB43, ZCCHC8, ZDHHC24, ZFAND6, ZFHX3, ZFP36L1, ZHX2, ZNHIT2
